Organism: Danio rerio
Source: Alliance of Genome Resources curated wild-type expression
Aspect: zebrafish anatomy

Genes expressed here (28):
- adamts16 (ADAM metallopeptidase with thrombospondin type 1 motif, 16): (Pharyngula:Prim-5, RNA in situ) PMID:29625437
- aldh1a2 (aldehyde dehydrogenase 1 family, member A2): (Pharyngula:Prim-5, RNA in situ) PMID:12050134
- col4a1 (collagen, type IV, alpha 1): (Pharyngula:Prim-5, RNA in situ) PMID:31034836
- col4a2 (collagen, type IV, alpha 2): (Pharyngula:Prim-5, RNA in situ) PMID:31034836
- dhrs3a (dehydrogenase/reductase 3a): (Pharyngula:Prim-5, RNA in situ) PMID:21555593
- fabp4a (fatty acid binding protein 4a): (Pharyngula:Prim-5, RNA in situ) PMID:17480210
- fadd (Fas associated via death domain): (Pharyngula:Prim-5, RNA in situ) PMID:17656375
- fstl1b (follistatin like 1b): (Pharyngula:Prim-5, RNA in situ) PMID:16890217
- hspg2 (heparan sulfate proteoglycan 2): (Pharyngula:Prim-5, RNA in situ) PMID:31034836
- lama1 (laminin subunit alpha 1): (Pharyngula:Prim-5, RNA in situ) PMID:31034836
- lama4 (laminin subunit alpha 4): (Pharyngula:Prim-5, RNA in situ) PMID:31034836
- lamb1a (laminin subunit beta 1a): (Pharyngula:Prim-5, RNA in situ) PMID:31034836
- lamc1 (laminin subunit gamma 1): (Pharyngula:Prim-5, RNA in situ) PMID:31034836
- lamc3 (laminin subunit gamma 3): (Pharyngula:Prim-5, RNA in situ) PMID:31034836
- nid1a (nidogen 1a): (Pharyngula:Prim-5, RNA in situ) PMID:31034836
- nid1b (nidogen 1b): (Pharyngula:Prim-5, RNA in situ) PMID:31034836
- nid2a (nidogen 2a (osteonidogen)): (Pharyngula:Prim-5, RNA in situ) PMID:31034836
- nr2f5 (nuclear receptor subfamily 2, group F, member 5): (Pharyngula:Prim-5, RNA in situ) PMID:22836912
- pax2a (paired box 2a): (Pharyngula:Prim-5, RNA in situ) PMID:8565830; (Pharyngula:Prim-5, RNA in situ) PMID:31189662; 4 more
- pou4f4 (POU class 4 homeobox 4): (Pharyngula:Prim-5, RNA in situ) PMID:27941970
- rdh10a (retinol dehydrogenase 10a): (Pharyngula:Prim-5, RNA in situ) PMID:21555593
- siah1 (siah E3 ubiquitin protein ligase 1): (Pharyngula:Prim-5, RNA in situ) PMID:31189662
- siah2l (seven in absentia homolog 2 (Drosophila)-like): (Pharyngula:Prim-5, RNA in situ) PMID:31189662
- smoc1 (SPARC related modular calcium binding 1): (Pharyngula:Prim-5, RNA in situ) PMID:21194680
- tln1 (talin 1): (Pharyngula:Prim-5, RNA in situ) PMID:32576859; (Pharyngula:Prim-25, RNA in situ) PMID:32576859; 3 more
- vax2 (ventral anterior homeobox 2): (Pharyngula:Prim-5, RNA in situ) PMID:25004007
- znf503 (zinc finger protein 503): (Pharyngula:Prim-5, RNA in situ) PMID:19171890; (Pharyngula:Prim-5, RNA in situ) PMID:31189662
- znf703 (zinc finger protein 703): (Pharyngula:Prim-5, RNA in situ) PMID:25004007; (Pharyngula:Prim-5, RNA in situ) PMID:19171890

Structure: optic fissure
Groove that is in the ventral optic cup and through which blood vessels pass to the enclosed mesenchyme.
Identifier: ZFA:0001284
Synonyms: optic fissures
Parent terms: is a anatomical entity; is a groove; part of optic cup
